Organism: Mus musculus
Source: MSigDB 2026.2.Mm, GO molecular function

Members (10):
- Cyp4a10 (cytochrome P450, family 4, subfamily a, polypeptide 10)
- Cyp4a12a (cytochrome P450, family 4, subfamily a, polypeptide 12a)
- Cyp4a12b (cytochrome P450, family 4, subfamily a, polypeptide 12B)
- Cyp4a14 (cytochrome P450, family 4, subfamily a, polypeptide 14)
- Cyp4a29 (cytochrome P450, family 4, subfamily a, polypeptide 29)
- Cyp4a30b (cytochrome P450, family 4, subfamily a, polypeptide 30b)
- Cyp4a31 (cytochrome P450, family 4, subfamily a, polypeptide 31)
- Cyp4a32 (cytochrome P450, family 4, subfamily a, polypeptide 32)
- Cyp4b1 (cytochrome P450, family 4, subfamily b, polypeptide 1)
- Cyp4v3 (cytochrome P450, family 4, subfamily v, polypeptide 3)

Gene set: GOMF_MEDIUM_CHAIN_FATTY_ACID_OMEGA_HYDROXYLASE_ACTIVITY
medium-chain fatty acid omega-hydroxylase activity
Exact source: GO:0140981
